Organism: Saccharomyces cerevisiae S288C
Source: Saccharomyces Genome Database phenotype annotations

Genes whose perturbation gives this phenotype (1):
- AIF1 (Aif1p): overexpression, classical genetics, 3-fold enhanced anacardic acid-induced apoptosis after 6 hours, based on cell survival, chromosome c PMID:28012059

Phenotype: apoptosis: increased (anacardic acid)
Parent terms: is a apoptosis: increased
